Structure: adrenal cortex
Species: Mus musculus
Database: Alliance of Genome Resources curated wild-type expression
Identifier: EMAPA:18427
Parent terms: part of adrenal gland
Child terms with annotated genes: adrenal cortex zone (17)
Aspect: anatomical structure

Genes expressed here (142):
- Abhd2 (abhydrolase domain containing 2): (TS28, knock-in reporter) PMID:15721306
- Ace2 (angiotensin converting enzyme 2): (TS23, RNA in situ) PMID:21267068
- Ackr3 (atypical chemokine receptor 3): (TS23, RNA in situ) PMID:21267068
- Acvrl1 (activin A receptor, type II-like 1): (TS28, knock-in reporter)
- Adamts10 (ADAM metallopeptidase with thrombospondin type 1 motif 10): (TS23, RNA in situ) PMID:15355968
- Adamts5 (ADAM metallopeptidase with thrombospondin type 1 motif 5): (TS28, knock-in reporter)
- Adgrb2 (adhesion G protein-coupled receptor B2): (TS28, knock-in reporter)
- Adgre1 (adhesion G protein-coupled receptor E1): (TS26, immunohistochemistry) PMID:22529212; (TS25, immunohistochemistry) PMID:22529212
- Adgre5 (adhesion G protein-coupled receptor E5): (TS28, knock-in reporter)
- Adh1 (alcohol dehydrogenase 1 (class I)): (TS26, RNA in situ) PMID:16047160; (TS28, RNA in situ) PMID:8892527; 4 more
- Adh4 (alcohol dehydrogenase 4 (class II), pi polypeptide): (TS28, RNA in situ) PMID:16047160; (TS26, RNA in situ) PMID:16047160; 1 more
- Adh7 (alcohol dehydrogenase 7 (class IV), mu or sigma polypeptide): (TS22, immunohistochemistry) PMID:9733106; (TS28, RNA in situ) PMID:16047160; 3 more
- Adipor2 (adiponectin receptor 2): (TS28, knock-in reporter)
- Agtr2 (angiotensin II receptor, type 2): (TS22, RNA in situ) PMID:7731139
- Ahr (aryl-hydrocarbon receptor): (TS24, immunohistochemistry) PMID:8589437
- Aif1 (allograft inflammatory factor 1): (TS26, immunohistochemistry) PMID:22529212; (TS25, immunohistochemistry) PMID:22529212
- Aldh1a1 (aldehyde dehydrogenase family 1, subfamily A1): (TS28, RNA in situ) PMID:11744377
- Arap1 (ArfGAP with RhoGAP domain, ankyrin repeat and PH domain 1): (TS23, RNA in situ) PMID:21267068
- Arnt (aryl hydrocarbon receptor nuclear translocator): (TS22, RNA in situ) PMID:8589438; (TS22, immunohistochemistry) PMID:8589438
- Atp10a (ATPase, class V, type 10A): (TS25, RNA in situ) PMID:11015572
- Bicc1 (BicC family RNA binding protein 1): (TS24, immunohistochemistry) PMID:24594709
- Boc (BOC cell adhesion associated, oncogene regulated): (TS23, RNA in situ) PMID:11891987
- Btg2 (BTG anti-proliferation factor 2): (TS28, RNA in situ) PMID:18195048
- Bub1b (BUB1B, mitotic checkpoint serine/threonine kinase): (TS23, RNA in situ) PMID:21267068
- Ca13 (carbonic anhydrase 13): (TS23, RNA in situ) PMID:21267068
- Cacna1c (calcium channel, voltage-dependent, L type, alpha 1C subunit): (TS28, knock-in reporter)
- Capn7 (calpain 7): (TS28, knock-in reporter)
- Casp12 (caspase 12): (TS28, knock-in reporter)
- Ccdc191 (coiled-coil domain containing 191): (TS23, RNA in situ) PMID:21267068
- Ccn2 (cellular communication network factor 2): (TS23, RNA in situ) PMID:21267068; (TS22, immunohistochemistry) PMID:10595311
- Cd2ap (CD2-associated protein): (TS28, immunohistochemistry) PMID:18177421
- Cdkn1c (cyclin dependent kinase inhibitor 1C): (TS27, immunohistochemistry) PMID:11218061; (TS23, immunohistochemistry) PMID:11218061; 2 more
- Cdon (cell adhesion associated, oncogene regulated): (TS23, RNA in situ) PMID:10974670
- Cfh (complement component factor h): (TS23, RNA in situ) PMID:21267068
- Cldn11 (claudin 11): (TS23, RNA in situ) PMID:21267068
- Cyp11a1 (cytochrome P450, family 11, subfamily a, polypeptide 1): (TS28, RNA in situ) PMID:7588219
- Cyp17a1 (cytochrome P450, family 17, subfamily a, polypeptide 1): (TS23, RNA in situ) PMID:21267068
- Dact1 (dishevelled-binding antagonist of beta-catenin 1): (TS23, RNA in situ) PMID:21267068
- Dlk2 (delta like non-canonical Notch ligand 2): (TS24, immunohistochemistry) PMID:30888503
- Dll4 (delta like canonical Notch ligand 4): (TS28, RNA in situ) PMID:10837024
- Ecrg4 (ECRG4 augurin precursor): (TS26, RNA in situ) PMID:17284679
- Efnb1 (ephrin B1): (TS23, RNA in situ) PMID:21267068
- Epb41l1 (erythrocyte membrane protein band 4.1 like 1): (TS23, RNA in situ) PMID:21267068
- Epha1 (Eph receptor A1): (TS28, RNA in situ) PMID:11519828
- Eps15 (EGFR pathway substrate 15): (TS25, RNA in situ) PMID:7566980; (TS24, RNA in situ) PMID:7566980
- Eps8 (EGFR pathway substrate 8): (TS24, RNA in situ) PMID:7566980; (TS25, RNA in situ) PMID:7566980
- Erbb2 (erb-b2 receptor tyrosine kinase 2): (TS24, immunohistochemistry) PMID:7887448
- Erg (ETS transcription factor): (TS25, immunohistochemistry) PMID:21060730
- Esrra (estrogen related receptor, alpha): (TS28, knock-in reporter)
- Fasn (fatty acid synthase): (TS23, RNA in situ) PMID:21267068
- Ffar3 (free fatty acid receptor 3): (TS28, RT-PCR) PMID:21518883
- Fgfr4 (fibroblast growth factor receptor 4): (TS22, RNA in situ) PMID:1723680
- Foxd1 (forkhead box D1): (TS23, RNA in situ) PMID:21267068
- Foxp2 (forkhead box P2): (TS23, RNA in situ) PMID:21267068
- Fzd1 (frizzled class receptor 1): (TS28, knock-in reporter)
- Gcna (germ cell nuclear acidic protein): (TS22, immunohistochemistry) PMID:9291464
- Gdf9 (growth differentiation factor 9): (TS28, immunohistochemistry) PMID:19505950; (TS24, immunohistochemistry) PMID:19505950
- Gja1 (gap junction protein, alpha 1): (TS24, RNA in situ) PMID:7771689; (TS24, immunohistochemistry) PMID:7771689; 1 more
- Gm2a (GM2 ganglioside activator protein): (TS23, RNA in situ) PMID:21267068
- Grb7 (growth factor receptor bound protein 7): (TS22, immunohistochemistry) PMID:39343875
- Gria4 (glutamate receptor, ionotropic, AMPA4 (alpha 4)): (TS23, RNA in situ) PMID:21267068
- Grk5 (G protein-coupled receptor kinase 5): (TS28, knock-in reporter)
- Gsk3b (glycogen synthase kinase 3 beta): (TS28, knock-in reporter)
- H1f0 (H1.0 linker histone): (TS28, immunohistochemistry) PMID:28766996
- Hmga2 (high mobility group AT-hook 2): (TS23, RNA in situ) PMID:21267068
- Hsd3b1 (hydroxy-delta-5-steroid dehydrogenase, 3 beta- and steroid delta-isomerase 1): (TS22, RNA in situ) PMID:9303351; (TS25, immunohistochemistry) PMID:16920405; 1 more
- Il33 (interleukin 33): (TS23, RNA in situ) PMID:21267068
- Ism1 (isthmin 1, angiogenesis inhibitor): (TS23, RNA in situ) PMID:21267068
- Itga2 (integrin alpha 2): (TS28, immunohistochemistry) PMID:7521231; (TS27, RNA in situ) PMID:7521231; 1 more
- Itga6 (integrin alpha 6): (TS23, RNA in situ) PMID:21267068
- Iws1 (IWS1, SUPT6 interacting protein): (TS28, immunohistochemistry) PMID:30208029
- Klhdc8a (kelch domain containing 8A): (TS23, RNA in situ) PMID:21267068
- Lbx2 (ladybird homeobox 2): (TS22, RNA in situ) PMID:10473138
- Lepr (leptin receptor): (TS24, RNA in situ) PMID:10711499
- Lmbr1l (limb region 1 like): (TS28, knock-in reporter)
- Lrch2 (leucine-rich repeats and calponin homology (CH) domain containing 2): (TS23, RNA in situ) PMID:21267068
- Lrp10 (low-density lipoprotein receptor-related protein 10): (TS28, RNA in situ) PMID:11123907
- Magel2 (MAGE family member L2): (TS22, RNA in situ) PMID:27436578; (TS24, knock-in reporter) PMID:27436578
- Maoa (monoamine oxidase A): (TS23, RNA in situ) PMID:21267068
- Map3k12 (mitogen-activated protein kinase kinase kinase 12): (TS25, RNA in situ) PMID:9010475
- Map7 (microtubule-associated protein 7): (TS26, RNA in situ) PMID:9745708
- Mapkapk2 (MAP kinase-activated protein kinase 2): (TS28, knock-in reporter)
- Mc2r (melanocortin 2 receptor): (TS23, RNA in situ) PMID:16920405; (TS25, RNA in situ) PMID:16920405; 1 more
- Melk (maternal embryonic leucine zipper kinase): (TS23, RNA in situ) PMID:21267068
- Mki67 (antigen identified by monoclonal antibody Ki 67): (TS26, immunohistochemistry) PMID:22198434
- Mtmr2 (myotubularin related protein 2): (TS28, knock-in reporter)
- Myo7a (myosin VIIA): (TS23, RNA in situ) PMID:9278160
- Nr0b1 (nuclear receptor subfamily 0, group B, member 1): (TS23, RNA in situ) PMID:21267068; (TS28, RNA in situ) PMID:9121493
- Nr2f2 (nuclear receptor subfamily 2, group F, member 2): (TS23, RNA in situ) PMID:21267068
- Nr5a1 (nuclear receptor subfamily 5, group A, member 1): (TS28, RNA in situ) PMID:8413309; (TS22, RNA in situ) PMID:15733675; 5 more
- Nrg1 (neuregulin 1): (TS22, RNA in situ) PMID:8095334
- Paral1 (PPARG activating RBM14 associated lncRNA 1): (TS23, RNA in situ) PMID:21267068
- Pbx3 (pre B cell leukemia homeobox 3): (TS23, RNA in situ) PMID:16434237; (TS24, RNA in situ) PMID:16434237; 1 more
- Pcsk5 (proprotein convertase subtilisin/kexin type 5): (TS28, RNA in situ) PMID:16354705
- Pde11a (phosphodiesterase 11A): (TS28, immunohistochemistry) PMID:33127481
- Pkd1 (polycystin 1, transient receptor potential channel interacting): (TS25, RNA in situ) PMID:10213389; (TS22, RNA in situ) PMID:10213389
- Pkd2 (polycystin 2, transient receptor potential cation channel): (TS24, immunohistochemistry) PMID:10409293
- Pkhd1 (polycystic kidney and hepatic disease 1): (TS23, immunohistochemistry) PMID:14983006
- Pno1 (partner of NOB1 homolog): (TS28, RNA in situ) PMID:23029399
- Polk (polymerase (DNA directed), kappa): (TS23, RNA in situ) PMID:12509270
- Ppp1r3b (protein phosphatase 1, regulatory subunit 3B): (TS23, RNA in situ) PMID:21267068
- Pqbp1 (polyglutamine binding protein 1): (TS23, RNA in situ) PMID:16190883
- Prkd1 (protein kinase D1): (TS22, RNA in situ) PMID:16377259
- Prkd2 (protein kinase D2): (TS26, RNA in situ) PMID:16377259; (TS22, RNA in situ) PMID:16377259
- Ptprk (protein tyrosine phosphatase receptor type K): (TS22, RNA in situ) PMID:9510027
- Rgs4 (regulator of G-protein signaling 4): (TS28, knock-in reporter)
- Rian (RNA imprinted and accumulated in nucleus): (TS23, RNA in situ) PMID:21855964; (TS23, RNA in situ) PMID:21305344
- Rrp15 (ribosomal RNA processing 15 homolog): (TS28, RNA in situ) PMID:17163456
- Sema5a (sema domain, seven thrombospondin repeats (type 1 and type 1-like), transmembrane domain (TM) and short cytoplasmic domain, (semaphorin) 5A): (TS28, knock-in reporter)
- Shh (sonic hedgehog signaling molecule): (TS24, RNA in situ) PMID:7589793; (TS23, RNA in situ) PMID:21267068; 1 more
- Slc40a1 (solute carrier family 40 (iron-regulated transporter), member 1): (TS28, knock-in reporter)
- Slc9a6 (solute carrier family 9 (sodium/hydrogen exchanger), member 6): (TS28, knock-in reporter)
- Sned1 (sushi, nidogen and EGF-like domains 1): (TS23, RNA in situ) PMID:21267068
- Sod1 (superoxide dismutase 1, soluble): (TS23, immunohistochemistry) PMID:18716442; (TS26, immunohistochemistry) PMID:18716442; 2 more
- Sod2 (superoxide dismutase 2, mitochondrial): (TS25, RNA in situ) PMID:21710439; (TS26, immunohistochemistry) PMID:21710439; 5 more
- Sorcs1 (sortilin-related VPS10 domain containing receptor 1): (TS26, RNA in situ) PMID:18315530
- Sparc (secreted acidic cysteine rich glycoprotein): (TS28, RNA in situ) PMID:2440898
- Spp1 (secreted phosphoprotein 1): (TS28, RNA in situ) PMID:3339096
- Stx17 (syntaxin 17): (TS23, RNA in situ) PMID:21267068
- Tacr3 (tachykinin receptor 3): (TS23, RNA in situ) PMID:21267068
- Tcf21 (transcription factor 21): (TS26, RNA in situ) PMID:9733105
- Tcf7 (transcription factor 7, T cell specific): (TS22, RNA in situ) PMID:8223271
- Tesc (tescalcin): (TS22, immunohistochemistry) PMID:19345287
- Tgfb1 (transforming growth factor, beta 1): (TS23, immunohistochemistry) PMID:1955457; (TS25, immunohistochemistry) PMID:1955457
- Tgfb2 (transforming growth factor, beta 2): (TS23, immunohistochemistry) PMID:1955457
- Tgfbr1 (transforming growth factor, beta receptor I): (TS28, knock-in reporter)
- Thrb (thyroid hormone receptor beta): (TS28, knock-in reporter) PMID:25774556; (TS22, knock-in reporter) PMID:25774556; 1 more
- Trank1 (tetratricopeptide repeat and ankyrin repeat containing 1): (TS23, RNA in situ) PMID:21267068
- Trim37 (tripartite motif-containing 37): (TS22, RNA in situ) PMID:11578880
- Txnl1 (thioredoxin-like 1): (TS28, RNA in situ) PMID:16438969
- Ube2e1 (ubiquitin-conjugating enzyme E2E 1): (TS23, RNA in situ) PMID:21267068
- Uchl1 (ubiquitin carboxy-terminal hydrolase L1): (TS28, knock-in reporter)
- Ugp2 (UDP-glucose pyrophosphorylase 2): (TS23, RNA in situ) PMID:21267068
- Vasn (vasorin): (TS22, knock-in reporter) PMID:22426063
- Vegfa (vascular endothelial growth factor A): (TS28, RNA in situ) PMID:7683699
- Vegfb (vascular endothelial growth factor B): (TS25, immunohistochemistry) PMID:10340753
- Vnn1 (vanin 1): (TS22, immunohistochemistry) PMID:15590666
- Vsnl1 (visinin-like 1): (TS23, immunohistochemistry) PMID:22138150
- Wbp1l (WW domain binding protein 1 like): (TS23, RNA in situ) PMID:21267068
- Wnt4 (WNT family member 4): (TS22, RNA in situ) PMID:33500353; (TS27, RNA in situ) PMID:33500353
- Wnt5b (WNT family member 5B): (TS23, RNA in situ) PMID:21267068
- Wwox (WW domain-containing oxidoreductase): (TS28, immunohistochemistry) PMID:17360458

Further genes annotated to more specific terms (7):
- Axl (AXL receptor tyrosine kinase)
- Lipa (lipase A, lysosomal acid type)
- Ndrg2 (N-myc downstream regulated gene 2)
- Pde2a (phosphodiesterase 2A, cGMP-stimulated)
- Phpt1 (phosphohistidine phosphatase 1)
- Thbs2 (thrombospondin 2)
- Tspo (translocator protein)
